Organism: Homo sapiens
Source: Harmonizome dataset CTD Gene-Chemical Interactions
Set type: chemical
Association: gene-chemical associations by manual literature curation
Measurement: association by literature curation

Genes (173):
ABCC1, ABCG2, ADIPOQ, ADRA1A, ADRB1, AGT, AGTR1, AKR1C3, AKR1D1, AKT1, ALB, ALPP, AMH, AR, ATP6V1B2, BAD, BAX, BCL2, BCL2L11, BIRC5, C3, C5AR2, CALB1, CASP3, CASP6,
CASP8, CASP9, CAT, CEBPA, CGA, CGB3, CLDN4, CLDN8, CLU, COL3A1, CPD, CREB1, CRH, CST8, CTNNB1, CYP11A1, CYP11B1, CYP11B2, CYP17A1, CYP19A1, CYP1A1, CYP1B1, CYP2B6, CYP2C9, CYP2E1,
CYP3A4, CYP3A43, CYP3A5, CYP3A7, CYP46A1, DDIT4, DNMT3B, DNMT3L, EGF, EGFR, EIF4BP1, EIF4EBP1, ELOVL6, ENPP2, EPO, ESR1, ESR2, FAS, FASLG, FBXO32, FGF8, FOXO1, FOXO3, FSHB, FST,
GAS6, GHRL, GNRH1, GOT1, GSR, HSD11B1, HSD11B2, HSD17B1, HSD17B12, HSD17B2, HSD17B3, HSD3B1, ID1, IGF1, IGF2, IGFBP2, IGFBP3, IGFBP6, IL1A, IL1B, IL6, INS, KLK2, KLK3, KLKB1,
LEPR, LHB, LHCGR, MAP2K1, MAPK1, MAPK14, MAPK3, MBP, MMP7, MSTN, MTNR1B, MYC, MYH2, MYH4, MYOD1, MYOG, NOS1, NOS2, NOS3, NR0B2, NR1I2, NR1I3, NR2F2, NR3C1, NR3C2,
NR5A1, NR5A2, NTRK2, ODC1, PAWR, PCNA, POR, PPARG, PPARGC1A, PRKAA1, PRKACB, PRKCA, PRKCZ, PRL, PSEN1, PTGS2, PTHLH, PTK2, RAF1, RELA, RPS6, RPS6KB1, SAT1, SHBG, SHH,
SLC22A24, SLC22A6, SLC22A8, SLC38A2, SOD2, SRC, STAR, STAT5A, TFRC, TH, THBS1, TNF, TP53, TRIM63, TRPV5, TSC1, TSC2, TSC22D3, TYR, UCN, UGT2B15, UGT2B17, VEGFA

Gene set: Testosterone
An androstanoid having 17beta-hydroxy and 3-oxo groups, together with unsaturation at C-4-C-5.. (Chemical Entities of Biological Interest Ontology, CHEBI_17347)
Link: http://ctdbase.org/detail.go?type=chem&acc=D013739
